PMC12510324-TID-23-151-s1.pdf-21-MITF_MITF
Homo sapiens, Harmonizome dataset Rummagene Transcription Factor Associations 2026

Study: PMC12510324
Set type: transcription factor
Association: gene-transcription factor associations from automated text-mining of biomedical literature
Measurement: association by text-mining

Genes (36):
- C7 (complement C7)
- CAVIN1 (caveolae associated protein 1)
- TSPAN6 (tetraspanin 6)
- CCL2 (C-C motif chemokine ligand 2)
- DDR2 (discoidin domain receptor tyrosine kinase 2)
- TPSB2 (tryptase beta 2)
- BCAM (basal cell adhesion molecule (Lutheran blood group))
- TPSAB1 (tryptase alpha/beta 1)
- TACSTD2 (tumor associated calcium signal transducer 2)
- MMP7 (matrix metallopeptidase 7)
- OSCP1 (organic solute carrier partner 1)
- SPARC (secreted protein acidic and cysteine rich)
- RHPN2 (rhophilin Rho GTPase binding protein 2)
- C11orf96 (chromosome 11 open reading frame 96)
- IGSF10 (immunoglobulin superfamily member 10)
- CDKN1C (cyclin dependent kinase inhibitor 1C)
- ANLN (anillin, actin binding protein)
- SAA2 (serum amyloid A2)
- FABP3 (fatty acid binding protein 3)
- BGN (biglycan)
- KRT5 (keratin 5)
- APOC2 (apolipoprotein C2)
- PDZK1IP1 (PDZK1 interacting protein 1)
- CYP27A1 (cytochrome P450 family 27 subfamily A member 1)
- SFTPC (surfactant protein C)
- S100B (S100 calcium binding protein B)
- PLAU (plasminogen activator, urokinase)
- DNAAF1 (dynein axonemal assembly factor 1)
- FBXO27 (F-box protein 27)
- HOATZ (HOATZ cilia and flagella associated protein)
- DNAH5 (dynein axonemal heavy chain 5)
- DUOX1 (dual oxidase 1)
- CFAP144 (cilia and flagella associated protein 144)
- ABCA1 (ATP binding cassette subfamily A member 1)
- SOX17 (SRY-box transcription factor 17)
- MACC1 (MET transcriptional regulator MACC1)
